Organism: Homo sapiens
Source: Alliance of Genome Resources disease annotations
Evidence codes: IEA electronic annotation

Associated genes (1):
- PRNP (prion protein (Kanno blood group)): implicated via orthology, IEA based on Prnp (Rno)

Disease: scrapie
A fatal disease of the nervous system in sheep and goats, characterized by pruritus, debility, and locomotor incoordination. It is caused by proteinaceous infectious particles called PRIONS.
Identifier: DOID:5434
Synonyms: Rida
Parent terms: is a prion disease; is a Sheep Diseases
